GO term: (R)-2-hydroxyglutarate dehydrogenase activity
Species: Xenopus laevis
Database: Gene Ontology annotations
Description: Catalysis of the reaction: (R)-2-hydroxyglutarate + acceptor = 2-oxoglutarate + reduced acceptor.
Identifier: GO:0051990
Synonyms: D-2-hydroxyglutarate dehydrogenase activity
Parent terms: is a oxidoreductase activity, acting on CH-OH group of donors
Aspect: molecular function
Evidence codes: IEA electronic annotation

Genes annotated directly (1):
- d2hgdh.S (D-2-hydroxyglutarate dehydrogenase S homeolog): enables, IEA
